N-terminal protein myristoylation
Homo sapiens, miEAA, miRPathDB GO Biological process mature

microRNAs (1):
- hsa-miR-23b-3p
